# HP_HITCHHIKER_THUMB

Organism: Homo sapiens
Source: MSigDB 2026.2.Hs, Human Phenotype Ontology

Hitchhiker thumb. With the hand relaxed and the thumb in the plane of the palm, the axis of the thumb forms an angle of at least 90 degrees with the long axis of the hand. [https://orcid.org/0000-0002-0736-9199, PMID:19125433]

Members (7):
SLC26A2, CILK1, ALG9, FLNB, CHSY1, MEGF8, BPNT2

Exact source: HP:0001234
